gastric polyps
Mus musculus, Mouse Genome Informatics, Mammalian Phenotype annotations of single-gene genotypes

abnormal tissue masses that protrude into the lumen of the stomach and are tethered to the wall of the stomach

Identifier: MP:0003299
Synonyms: gastric polyposis
Parent terms: is a abnormal stomach morphology; is a gastrointestinal tract polyps

Genes whose perturbation gives this phenotype (6):
- Smad4 (SMAD family member 4): Smad4<tm1Mmt>/Smad4<+> PMID:10626800; Smad4<m4Mag>/Smad4<+> PMID:16518688; Smad4<E6sad>/Smad4<+> PMID:16288217
- Stk11 (serine/threonine kinase 11): Stk11<tm1.1Jish>/Stk11<+> PMID:12060709; Stk11<tm1.1Mlfr>/Stk11<+> PMID:16357136; Stk11<tm1Tpm>/Stk11<+> PMID:12218179; 3 more
- Apc (APC, WNT signaling pathway regulator): Apc<tm1Rak>/Apc<+> PMID:16288217; Apc<tm1.1Klne>/Apc<tm1.1Klne> PMID:21996741
- Ahr (aryl-hydrocarbon receptor): Ahr<tm1Gonz>/Ahr<tm1Gonz> PMID:9396142
- dde: dde/dde
- Trp53 (transformation related protein 53): Trp53<tm1Tyj>/Trp53<tm1Tyj> PMID:11696456; Trp53<tm1Tyj>/Trp53<+> PMID:11696456
